Organism: Homo sapiens
Source: Enrichr library ProteomicsDB 2020
Set type: proteins with high abundance in a cell line or tissue by mass spectrometry
Resource: https://www.proteomicsdb.org/

Genes (323):
ABRACL, ACAD10, ACAT2, ACBD7, ACYP1, ADA, ADAT1, AEBP2, AHDC1, ALDOA, ALKBH3, ALKBH7, ANKRD46, ANP32A, ANP32B, AP4S1, AP5S1, ARFRP1, ARHGAP19, ARHGAP39, ARHGDIB, ARL4C, AS3MT, ASB9, ASF1A,
ASF1B, ATP5MG, ATP5PO, BARD1, BCOR, BID, BLTP3A, C12orf57, C2orf76, CACYBP, CAPZA1, CASKIN2, CASP2, CASZ1, CBFA2T2, CCDC33, CCND3, CD3D, CD3E, CD81, CD99, CDC42, CDC45, CDK1, CDK6,
CDKN2C, CENPS, CGGBP1, CHRAC1, CHTF8, CLEC11A, CLNS1A, CLSPN, COPS6, CORO1A, CPNE1, CRADD, CSPP1, CUTA, CXCR4, CYRIB, DCK, DCUN1D4, DHFR, DHPS, DNAL1, DNLZ, DNMT1, DUS3L, DUT,
ELP6, EPC1, ESD, ETS1, EVI5, EXOC5, FAAP100, FABP5, FAHD2A, FBXL12, FBXO11, FCER1G, FDPS, FIGNL1, FLG2, FOXJ2, FUBP1, GALNT6, GAPDH, GCHFR, GINS1, GINS2, GINS4, GLRX, GMPS,
GNB1, GOLGA7, GPX7, GSTM4, GTF2IRD1, HADH, HDAC4, HINT2, HMGB2, HOMER1, HPRT1, HRNR, HYPK, IRF2BP1, ITGB8, KBTBD11, KDM6A, KHSRP, KIF15, KIFC1, KRT1, KRT10, KRT13, KRT14, KRT2,
KRT4, KRT9, KRTCAP2, LAIR1, LANCL1, LARP6, LATS1, LCP1, LDB1, LDHA, LDHB, LENG1, LMTK2, LRRC20, LSM4, LYRM2, LYRM7, LYST, MAD2L1, MAGOH, MAGOHB, MANSC1, MAT2B, MCM7, MCMBP,
MDP1, MED11, MED30, MIF4GD, MPC1, MYBL2, MYG1, NAA38, NANP, NDC80, NDEL1, NFATC3, NR2C2, NRM, NUDT1, NUDT21, NUDT5, NUDT8, NUTF2, OFD1, OGFOD1, OIP5, OSTF1, OTUD5, PAFAH1B3,
PAICS, PAK2, PARP16, PCBP1, PCBP2, PCNA, PDE12, PDGFRB, PDYN, PFDN1, PFDN5, PFN1, PGLS, PHF12, PHF21A, PIAS4, PIKFYVE, PIN1, PLXNA2, POGK, POLE4, POLI, POLR2I, PPIA, PPM1E,
PPP1CA, PPP1R13B, PPP2R1B, PRDX2, PRTFDC1, PSMC3IP, PSME1, PSME2, PTP4A2, PTPRCAP, PUS7L, PXK, PXMP2, PXMP4, RAB14, RAB1B, RAB22A, RAB39A, RABIF, RAC1, RAC2, RAD51, RAN, RANGRF, RAP1GDS1,
RBFA, RCCD1, RCOR1, REST, RFXAP, RGL2, RHOG, RMI2, RNASEH2A, RNASEH2B, RNASEH2C, RPA3, RPIA, RPRD1A, RPUSD2, RRM2, RRN3, RUFY3, SAC3D1, SASH3, SASS6, SATB1, SCML2, SCP2, SENP6,
SEPTIN1, SEPTIN6, SEPTIN9, SH2D1A, SH3BGRL3, SIK2, SKP2, SLC25A21, SLC35F3, SLFN11, SNRPD1, SNRPE, SNX14, SPC25, SPDL1, SPN, SREBF2, SRSF11, SSBP1, STARD13, STAT5B, STMN1, STMN2, STMN3, STYX,
SUMO2, SUMO3, SYNGR1, TBC1D10C, TBC1D22B, TBCA, TBX3, TCF12, TELO2, TFRC, THADA, THEMIS, TIMM17B, TMEM14C, TMPO, TNRC18, TNRC6C, TPCN1, TPI1, TPT1, TRAPPC6A, TRERF1, TSN, TTC21B, TUBB,
TUSC2, TYMS, U2AF1, UBE2A, UBE2B, UBE2C, UBE2T, UCK2, UCKL1, UHRF1, UQCC6, USP40, VAMP5, VAV3, WDR20, WDR54, YAF2, ZAP70, ZBED1, ZBTB2, ZC3HAV1L, ZHX3, ZMIZ1

Set: Hematopoietic CCRF-CEM BTO:0000736 P003819
